GO term: calcium/calmodulin-dependent protein kinase activity
Species: Dictyostelium discoideum
Database: Gene Ontology annotations
Description: Calmodulin-dependent catalysis of the reactions: ATP + a protein serine = ADP + protein serine phosphate; and ATP + a protein threonine = ADP + protein threonine phosphate. This activity require the presence of calcium-bound calmodulin.
Identifier: GO:0004683
Synonyms: Ca2+/CaM-dependent kinase activity; calcium- and calmodulin-dependent protein kinase activity; calmodulin regulated protein kinase activity; calmodulin-dependent protein kinase activity
Parent terms: is a protein serine/threonine kinase activity
Child terms with annotated genes: myosin heavy chain kinase activity (6)
Aspect: molecular function
Evidence codes: IBA biological aspect of ancestor; IDA direct assay

Genes annotated directly (3):
- fhkA (FHA domain-containing protein): enables, IBA
- DDB_G0279831 (CAMK1 family protein kinase): enables, IBA
- thyB (calmodulin-binding protein): enables, IDA PMID:15883042

Shown not to apply (1):
- mlkA (CAM kinase): enables, IDA PMID:3032987

Further genes annotated to more specific terms (6):
mhkC mhkB mhkA pakB ak1 mhkD
